Abnormality of the nervous system
Homo sapiens, Human Phenotype Ontology gene annotations

An abnormality of the nervous system.

Identifier: HP:0000707
Synonyms: Neurologic abnormalities; Neurological abnormality
Parent terms: is a Phenotypic abnormality
Child terms with annotated genes: Abnormal nervous system physiology (3939); Abnormal nervous system morphology (3112); Abnormality of the peripheral nervous system (814)
Further genes annotated only to more specific terms: 4057

Genes with this phenotype in their diseases (127):
- PNP (purine nucleoside phosphorylase): Purine nucleoside phosphorylase deficiency (ORPHA:760, frequent)
- MPI (mannose phosphate isomerase): MPI-CDG (ORPHA:79319)
- MT-TE (mitochondrially encoded tRNA glutamic acid): Mitochondrial myopathy with reversible cytochrome C oxidase deficiency (ORPHA:254864, occasional)
- NUP85 (nucleoporin 85): Hereditary steroid-resistant nephrotic syndrome (ORPHA:656, very rare)
- PDGFRA (platelet derived growth factor receptor alpha): hypereosinophilic syndrome (OMIM:607685)
- TRMU (tRNA mitochondrial 2-thiouridylase): Mitochondrial myopathy with reversible cytochrome C oxidase deficiency (ORPHA:254864, occasional)
- NTRK2 (neurotrophic receptor tyrosine kinase 2): Infantile epileptic spasms syndrome (ORPHA:697160, frequent)
- POMT2 (protein O-mannosyltransferase 2): Congenital muscular dystrophy with intellectual disability (ORPHA:370968, occasional)
- ALG6 (ALG6 alpha-1,3-glucosyltransferase): ALG6-CDG (ORPHA:79320, frequent)
- MTTP (microsomal triglyceride transfer protein): Abetalipoproteinemia (ORPHA:14, very frequent)
- PHACTR1 (phosphatase and actin regulator 1): Infantile epileptic spasms syndrome (ORPHA:697160, frequent)
- STOX1 (storkhead box 1): Preeclampsia (ORPHA:275555, occasional)
- GP1BA (glycoprotein Ib platelet subunit alpha): Fetal and neonatal alloimmune thrombocytopenia (ORPHA:853, very rare)
- PROC (protein C, inactivator of coagulation factors Va and VIIIa): thrombophilia due to protein C deficiency, autosomal dominant (OMIM:176860)
- PRF1 (perforin 1): Familial hemophagocytic lymphohistiocytosis (ORPHA:540, occasional)
- NUP133 (nucleoporin 133): Hereditary steroid-resistant nephrotic syndrome (ORPHA:656, very rare)
- ITGA2 (integrin subunit alpha 2): Fetal and neonatal alloimmune thrombocytopenia (ORPHA:853, very rare)
- HPRT1 (hypoxanthine phosphoribosyltransferase 1): Hypoxanthine guanine phosphoribosyltransferase partial deficiency (ORPHA:79233, occasional)
- PTPRO (protein tyrosine phosphatase receptor type O): Hereditary steroid-resistant nephrotic syndrome (ORPHA:656, very rare)
- ALG8 (ALG8 alpha-1,3-glucosyltransferase): ALG8-CDG (ORPHA:79325, very frequent)
- SLC35A2 (solute carrier family 35 member A2): SLC35A2-CDG (ORPHA:356961, very frequent)
- HYMAI (hydatidiform mole associated and imprinted): Transient neonatal diabetes mellitus (ORPHA:99886, occasional)
- NUP37 (nucleoporin 37): Hereditary steroid-resistant nephrotic syndrome (ORPHA:656, very rare)
- AMN (amnion associated transmembrane protein): Imerslund-Gräsbeck syndrome (ORPHA:35858, occasional)
- SMARCAL1 (SNF2 related chromatin remodeling annealing helicase 1): Schimke immuno-osseous dysplasia (ORPHA:1830, frequent)
- GRIN2B (glutamate ionotropic receptor NMDA type subunit 2B): Infantile epileptic spasms syndrome (ORPHA:697160, frequent)
- STX11 (syntaxin 11): Familial hemophagocytic lymphohistiocytosis (ORPHA:540, occasional)
- UNC13D (unc-13 homolog D): Familial hemophagocytic lymphohistiocytosis (ORPHA:540, occasional)
- STAT4 (signal transducer and activator of transcription 4): Pediatric systemic lupus erythematosus (ORPHA:93552, occasional)
- AVIL (advillin): Hereditary steroid-resistant nephrotic syndrome (ORPHA:656, very rare)
- GUF1 (GTP binding elongation factor GUF1): Infantile epileptic spasms syndrome (ORPHA:697160, frequent)
- PLAGL1 (PLAG1 like zinc finger 1): Transient neonatal diabetes mellitus (ORPHA:99886, occasional)
- PAX2 (paired box 2): Hereditary steroid-resistant nephrotic syndrome (ORPHA:656, very rare)
- EMP2 (epithelial membrane protein 2): Hereditary steroid-resistant nephrotic syndrome (ORPHA:656, very rare)
- APOL1 (apolipoprotein L1): Hereditary steroid-resistant nephrotic syndrome (ORPHA:656, very rare)
- GALT (galactose-1-phosphate uridylyltransferase): Classic galactosemia (ORPHA:79239, very frequent)
- LONP1 (lon peptidase 1, mitochondrial): Pyruvate dehydrogenase E1-alpha deficiency (ORPHA:79243, frequent)
- PLEKHM1 (pleckstrin homology and RUN domain containing M1): Intermediate osteopetrosis (ORPHA:210110, occasional)
- ASAH1 (N-acylsphingosine amidohydrolase 1): Farber disease (ORPHA:333, frequent)
- SPP1 (secreted phosphoprotein 1): Pediatric systemic lupus erythematosus (ORPHA:93552, occasional)
- ACTN4 (actinin alpha 4): Hereditary steroid-resistant nephrotic syndrome (ORPHA:656, very rare)
- RYR1 (ryanodine receptor 1): Exercise-induced malignant hyperthermia (ORPHA:466650, very frequent)
- CWC27 (CWC27 spliceosome associated cyclophilin): Brachydactyly-short stature-retinitis pigmentosa syndrome (ORPHA:166035, very frequent)
- GAPVD1 (GTPase activating protein and VPS9 domains 1): Hereditary steroid-resistant nephrotic syndrome (ORPHA:656, very rare)
- TUBA8 (tubulin alpha 8): Polymicrogyria with optic nerve hypoplasia (ORPHA:250972, very frequent)
- CD2AP (CD2 associated protein): Hereditary steroid-resistant nephrotic syndrome (ORPHA:656, very rare)
- SCN2A (sodium voltage-gated channel alpha subunit 2): Infantile epileptic spasms syndrome (ORPHA:697160, frequent)
- LYST (lysosomal trafficking regulator): Chédiak-Higashi syndrome (ORPHA:167, occasional)
- ALG2 (ALG2 alpha-1,3/1,6-mannosyltransferase): ALG2-CDG (ORPHA:79326, frequent)
- SMPD1 (sphingomyelin phosphodiesterase 1): Chronic visceral acid sphingomyelinase deficiency (ORPHA:77293, occasional)
- SIK1 (salt inducible kinase 1): Infantile epileptic spasms syndrome (ORPHA:697160, frequent)
- ABCC8 (ATP binding cassette subfamily C member 8): Transient neonatal diabetes mellitus (ORPHA:99886, occasional)
- ITGB3 (integrin subunit beta 3): Fetal and neonatal alloimmune thrombocytopenia (ORPHA:853, very rare)
- PLCB1 (phospholipase C beta 1): Infantile epileptic spasms syndrome (ORPHA:697160, frequent)
- GALM (galactose mutarotase): Galactose mutarotase deficiency (ORPHA:570422, very rare)
- ACP5 (acid phosphatase 5, tartrate resistant): Spondyloenchondrodysplasia (ORPHA:1855, occasional)
- NUP93 (nucleoporin 93): Hereditary steroid-resistant nephrotic syndrome (ORPHA:656, very rare)
- TBC1D8B (TBC1 domain family member 8B): Hereditary steroid-resistant nephrotic syndrome (ORPHA:656, very rare)
- ZEB2 (zinc finger E-box binding homeobox 2): Mowat-Wilson syndrome due to a ZEB2 point mutation (ORPHA:261552, frequent)
- ITGA2B (integrin subunit alpha 2b): Fetal and neonatal alloimmune thrombocytopenia (ORPHA:853, very rare)
- APTX (aprataxin): Ataxia-oculomotor apraxia type 1 (ORPHA:1168, very frequent)
- GTPBP3 (GTP binding protein 3, mitochondrial): Combined oxidative phosphorylation defect type 23 (ORPHA:444013, frequent)
- NUP205 (nucleoporin 205): Hereditary steroid-resistant nephrotic syndrome (ORPHA:656, very rare)
- POMT1 (protein O-mannosyltransferase 1): Congenital muscular dystrophy with intellectual disability (ORPHA:370968, occasional)
- ANLN (anillin, actin binding protein): Hereditary steroid-resistant nephrotic syndrome (ORPHA:656, very rare)
- NUP160 (nucleoporin 160): Hereditary steroid-resistant nephrotic syndrome (ORPHA:656, very rare)
- PPOX (protoporphyrinogen oxidase): Variegate porphyria (ORPHA:79473, frequent)
- CYB5R3 (cytochrome b5 reductase 3): Autosomal recessive methemoglobinemia (ORPHA:621, frequent)
- TRHR (thyrotropin releasing hormone receptor): Resistance to thyrotropin-releasing hormone syndrome (ORPHA:99832, frequent)
- INF2 (inverted formin 2): Hereditary steroid-resistant nephrotic syndrome (ORPHA:656, very rare)
- CNPY3 (canopy FGF signaling regulator 3): Infantile epileptic spasms syndrome (ORPHA:697160, frequent)
- ZFP57 (ZFP57 zinc finger protein): Transient neonatal diabetes mellitus (ORPHA:99886, occasional)
- IRAK1 (interleukin 1 receptor associated kinase 1): Pediatric systemic lupus erythematosus (ORPHA:93552, occasional)
- ALAD (aminolevulinate dehydratase): Porphyria due to ALA dehydratase deficiency (ORPHA:100924, frequent)
- PDHA1 (pyruvate dehydrogenase E1 subunit alpha 1): Pyruvate dehydrogenase E1-alpha deficiency (ORPHA:79243, frequent)
- CUBN (cubilin): Imerslund-Gräsbeck syndrome (ORPHA:35858, occasional)
- NUP107 (nucleoporin 107): Hereditary steroid-resistant nephrotic syndrome (ORPHA:656, very rare)
- HBB (hemoglobin subunit beta): Sickle cell anemia (ORPHA:232, occasional)
- CYB5A (cytochrome b5 type A): Autosomal recessive methemoglobinemia (ORPHA:621, frequent)
- ARX (aristaless related homeobox): Infantile epileptic spasms syndrome (ORPHA:697160, frequent)
- TCIRG1 (T cell immune regulator 1, ATPase H+ transporting V0 subunit a3): Intermediate osteopetrosis (ORPHA:210110, occasional)
- CORIN (corin, serine peptidase): Preeclampsia (ORPHA:275555, occasional)
- SAT1 (spermidine/spermine N1-acetyltransferase 1): Pediatric systemic lupus erythematosus (ORPHA:93552, occasional)
- SPTBN1 (spectrin beta, non-erythrocytic 1): developmental delay, impaired speech, and behavioral abnormalities (OMIM:619475, 1/29)
- CD109 (CD109 molecule): Fetal and neonatal alloimmune thrombocytopenia (ORPHA:853, very rare)
- WT1 (WT1 transcription factor): Hereditary steroid-resistant nephrotic syndrome (ORPHA:656, very rare)
- WDR45 (WD repeat domain 45): Infantile epileptic spasms syndrome (ORPHA:697160, frequent)
- ANKFY1 (ankyrin repeat and FYVE domain containing 1): Hereditary steroid-resistant nephrotic syndrome (ORPHA:656, very rare)
- DLAT (dihydrolipoamide S-acetyltransferase): Pyruvate dehydrogenase E2 deficiency (ORPHA:79244, frequent)
- KANK2 (KN motif and ankyrin repeat domains 2): Hereditary steroid-resistant nephrotic syndrome (ORPHA:656, very rare)
- ARHGDIA (Rho GDP dissociation inhibitor alpha): Hereditary steroid-resistant nephrotic syndrome (ORPHA:656, very rare)
- ARHGAP24 (Rho GTPase activating protein 24): Hereditary steroid-resistant nephrotic syndrome (ORPHA:656, very rare)
- SPTAN1 (spectrin alpha, non-erythrocytic 1): Infantile epileptic spasms syndrome (ORPHA:697160, frequent)
- CDKL5 (cyclin dependent kinase like 5): Infantile epileptic spasms syndrome (ORPHA:697160, frequent)
- BRCC3 (BRCA1/BRCA2-containing complex subunit 3): Moyamoya angiopathy-short stature-facial dysmorphism-hypergonadotropic hypogonadism syndrome (ORPHA:280679, frequent)
- GLB1 (galactosidase beta 1): GM1 gangliosidosis type 1 (ORPHA:79255, very frequent)
- NPHS2 (NPHS2 stomatin family member, podocin): Hereditary steroid-resistant nephrotic syndrome (ORPHA:656, very rare)
- TRPC6 (transient receptor potential cation channel subfamily C member 6): Hereditary steroid-resistant nephrotic syndrome (ORPHA:656, very rare)
- BTD (biotinidase): Biotinidase deficiency (ORPHA:79241, frequent)
- GMPPB (GDP-mannose pyrophosphorylase B): Congenital muscular dystrophy with intellectual disability (ORPHA:370968, occasional)
- LARGE1 (LARGE xylosyl- and glucuronyltransferase 1): Congenital muscular dystrophy with intellectual disability (ORPHA:370968, occasional)
- PRPS1 (phosphoribosyl pyrophosphate synthetase 1): Severe phosphoribosylpyrophosphate synthetase superactivity (ORPHA:411543, frequent); Mild phosphoribosylpyrophosphate synthetase superactivity (ORPHA:411536, very rare)
- LORICRIN (loricrin cornified envelope precursor protein): Keratoderma hereditarium mutilans with ichthyosis (ORPHA:79395, very rare)
- CLCN7 (Cl-/H+ antiporter 7): Intermediate osteopetrosis (ORPHA:210110, occasional)
- CP (ceruloplasmin): Aceruloplasminemia (ORPHA:48818, very frequent)
- FKRP (fukutin related protein): Congenital muscular dystrophy with intellectual disability (ORPHA:370968, occasional)
- GP1BB (glycoprotein Ib platelet subunit beta): Fetal and neonatal alloimmune thrombocytopenia (ORPHA:853, very rare)
- FLT1 (fms related receptor tyrosine kinase 1): Preeclampsia (ORPHA:275555, occasional)
- CTSK (cathepsin K): Pycnodysostosis (ORPHA:763, very rare)
- DAAM2 (dishevelled associated activator of morphogenesis 2): Hereditary steroid-resistant nephrotic syndrome (ORPHA:656, very rare)
- PIGA (phosphatidylinositol glycan anchor biosynthesis class A): Infantile epileptic spasms syndrome (ORPHA:697160, frequent)
- MYO1E (myosin IE): Hereditary steroid-resistant nephrotic syndrome (ORPHA:656, very rare)
- COL4A3 (collagen type IV alpha 3 chain): Hereditary steroid-resistant nephrotic syndrome (ORPHA:656, very rare)
- GSN (gelsolin): AGel amyloidosis (ORPHA:85448, frequent)
- MMACHC (metabolism of cobalamin associated C): Methylmalonic acidemia with homocystinuria, type cblC (ORPHA:79282, occasional)
- STXBP2 (syntaxin binding protein 2): Familial hemophagocytic lymphohistiocytosis (ORPHA:540, occasional)
- CRB2 (crumbs cell polarity complex component 2): Hereditary steroid-resistant nephrotic syndrome (ORPHA:656, very rare)
- LAMA5 (laminin subunit alpha 5): Hereditary steroid-resistant nephrotic syndrome (ORPHA:656, very rare)
- GDF6 (growth differentiation factor 6): Klippel-Feil syndrome 1, autosomal dominant (OMIM:118100, 5/19)
- NKX2-1 (NK2 homeobox 1): Brain-lung-thyroid syndrome (ORPHA:209905, frequent)
- KCNJ11 (potassium inwardly rectifying channel subfamily J member 11): Transient neonatal diabetes mellitus (ORPHA:99886, occasional); Autosomal recessive hyperinsulinism due to Kir6.2 deficiency (ORPHA:79644, very frequent)
- TP63 (tumor protein p63): ankyloblepharon-ectodermal defects-cleft lip/palate syndrome (OMIM:106260)
- COQ8B (coenzyme Q8B): Hereditary steroid-resistant nephrotic syndrome (ORPHA:656, very rare)
- CLCN1 (chloride voltage-gated channel 1): Becker disease (OMIM:255300)
- PLCE1 (phospholipase C epsilon 1): Hereditary steroid-resistant nephrotic syndrome (ORPHA:656, very rare)
- MAGI2 (membrane associated guanylate kinase, WW and PDZ domain containing 2): Hereditary steroid-resistant nephrotic syndrome (ORPHA:656, very rare)
- NPHS1 (NPHS1 adhesion molecule, nephrin): Hereditary steroid-resistant nephrotic syndrome (ORPHA:656, very rare)

Genes in whose patients this phenotype was looked for and not seen (3):
- ERCC6 : UV-sensitive syndrome 1 (OMIM:600630, 0/1)
- HOXC13 (homeobox C13): ectodermal dysplasia 9, hair/nail type (OMIM:614931, 0/3)
- MLPH (melanophilin): Griscelli syndrome type 3 (OMIM:609227, 0/2)
